Phenotype: abnormal otic vesicle morphology
Species: Xenopus laevis
Database: Xenbase phenotype annotations
Description: Any unspecified morphological anomaly of the otic vesicle, such as, for example, abnormal shape or colour.
Identifier: XPO:0102627
Synonyms: abnormal morphology of otic vesicle

Genes whose perturbation gives this phenotype (2):
- ras-dva1.L (ras-related protein ras-dva L homeolog): morpholino injection PMID:16670431
- ras-dva1.S (ras-related protein ras-dva S homeolog): morpholino injection PMID:16670431
